Organism: Homo sapiens
Source: ChEA3 tissue library, lung
Content: genes co-expressed with the factor in samples of this tissue

Co-expressed genes (300):
UHRF1, CDC20, RAD54L, THOP1, BUB1, INCENP, KIF2C, NCAPD3, FANCA, TPX2, ANLN, IQGAP3, NCAPG2, CDC45, KIFC1, NCAPD2, NCAPH, CHAF1A, EZH2, CHTF18, RRM2, MYBBP1A, TCOF1, RP11-22B23.1, DDX11,
MCM4, MCM7, SACK1D, GTSE1, RACGAP1, PKMYT1, ORC1, BUB1B, WDHD1, CDCA8, RFC5, MCM3, TIMELESS, TROAP, ERCC6L, MYBL2, LMNB2, CAD, HNRNPAB, NDOR1, CACTIN, PPAN, ESPL1, DEPDC1, MCM2,
KRI1, TEDC2, CDCA3, POLE, SUPT16H, PDCD11, PUS7, NUP205, PTBP1, PLK1, KIF18B, DCAF15, SMPD4, SPAG5, MELK, FOXM1, NUF2, SMG5, MSH2, PPAT, ELAC2, FANCG, CENPO, KIF4A, CCNA2,
CDCA5, NUSAP1, DEPDC1B, EXO1, NOC2L, NOP2, WDR62, CDCA2, CEP85, MCIDAS, NSUN2, AURKB, MCM10, NASP, MYO19, KNL1, DBF4, TRAIP, NUCLEOLIN, DLGAP5, DBF4B, CCNF, EXOSC2, STIL, TICRR,
CDC25A, HROB, KPNA2, ASF1B, DNAJC11, TONSL, CIP2A, VARS1, PAICS, NUP155, CKAP2L, POLR1A, CLUH, PRR11, DTL, POLD1, TRAP1, EIF5A, CTPS1, MSH6, TACC3, KIF15, TRIM28, POLQ, NOLC1,
NUP188, RRP1B, MYBL1, BRME1, RAD51AP1, ODF2, POLR1B, DHX37, CLSPN, WDR4, NCAPG, TOP3A, POLA2, UBE2S, TTK, ATAD2, EFTUD2, DDIAS, HJURP, PSRC1, HNRNPM, XPO5, PLK4, TSR1, LIG1,
MTHFD1, XRCC3, RAVER1, TTI1, ZWINT, GEMIN5, KIF20A, RCC1, ABCF1, PLEKHG4, SRSF1, KIF22, SGTA, NEMP1, HELLS, TRIM37, DDN, PRIM1, ALYREF, UBE2T, WDR3, POLA1, U2AF2, CEP164, HASPIN,
RAD18, IPO4, CDC6, DDX27, KNTC1, NDC1, PARP2, PRRC2A, POC1A, LRPPRC, LLNLR-304A6.2, TRMT1, NUP88, RTEL1, BRIP1, POLE2, FZR1, PRKDC, CCT3, CEP55, E2F1, ILF3, SPC24, CCDC137, GPHN,
ANAPC1, UTP14A, ASPM, FBF1, BLM, PES1, NUP43, DROSHA, RANGAP1, CDK2, GART, NEU3, CDC25C, TRMT61A, SART3, ARHGAP11A, DDX31, SHPK, DHX33, CBX1, DPH2, SRPK1, TK1, NONO, QSOX2,
DDX46, HMMR, PYGL, NAT10, POLR2D, KNSTRN, GPRIN1, FBXO5, ARMC6, RRS1, NOL11, GTPBP3, LARS2, SRRT, CDC37, LMNB1, SF3A2, RRP9, PUS1, KIF23, TYMS, SNAPC4, RFC3, EIF3B, PELP1,
RRP1, HDGF, TMPO, PFAS, SPDL1, SERBP1, RAD54B, TEX15, TEDC1, TRMU, CLPB, SNRNP200, PDSS1, PPM1G, REXO4, KREMEN2, MDC1, RPS6KB2, SLC16A1, HNRNPA2B1, RFWD3, ANAPC7, CEP128, CDK1, EIF4A1,
BRD8, RECQL4, UNG, H2AX, TOP3B, TUBG1, WRAP53, DVL2, UBE2C, CKAP5, NPM1, CENPE, EBNA1BP2, WDR46, CLNS1A, PALS1, DDX12P, DHFR, DIAPH3, DSCC1, MCM5, TOPBP1, TUBB4B, FEN1, ATAD3A

Transcription factor: DNMT1 (DNA methyltransferase 1)
